iModulon: component 19 iModulon
Species: Staphylococcus aureus USA300
Database: iModulonDB, dataset staph_precise
Function: Pyrimidine Metabolism
Category: Amino Acid and Nucleotide Metabolism
Overlap with the known regulon: precision 80%, recall 100%
Method: independent component analysis of an RNA expression compendium

Member genes:
- xpT (USA300HOU_RS02055): xanthine phosphoribosyltransferase [Nucleotide transport and metabolism]
- pbuX (USA300HOU_RS02060): xanthine permease [Nucleotide transport and metabolism]
- pyrP (USA300HOU_RS06025): uracil permease [Nucleotide transport and metabolism]
- pyrB (USA300HOU_RS06030): aspartate carbamoyltransferase [Nucleotide transport and metabolism]
- pyrC (USA300HOU_RS06035): dihydroorotase [Nucleotide transport and metabolism]
- carA (USA300HOU_RS06040): carbamoyl-phosphate synthase small chain [Nucleotide transport and metabolism]
- carB (USA300HOU_RS06045): carbamoyl-phosphate synthase large chain [Nucleotide transport and metabolism]
- pyrF (USA300HOU_RS06050): orotidine 5'-phosphate decarboxylase [Nucleotide transport and metabolism]
- pyrE (USA300HOU_RS06055): orotate phosphoribosyltransferase [Nucleotide transport and metabolism]
- pyrF_2 (USA300HOU_RS06060): hypothetical protein
